ERRFI1
Homo sapiens, miEAA, miRTarBase mature

microRNAs (34):
- hsa-miR-125b-2-3p
- hsa-miR-140-3p
- hsa-miR-148a-3p
- hsa-miR-18a-5p
- hsa-miR-190a-3p
- hsa-miR-193b-3p
- hsa-miR-200b-3p
- hsa-miR-200c-3p
- hsa-miR-2355-5p
- hsa-miR-331-5p
- hsa-miR-378a-3p
- hsa-miR-379-3p
- hsa-miR-380-3p
- hsa-miR-3914
- hsa-miR-3922-5p
- hsa-miR-411-3p
- hsa-miR-423-5p
- hsa-miR-429
- hsa-miR-4427
- hsa-miR-4457
- hsa-miR-448
- hsa-miR-4495
- hsa-miR-4678
- hsa-miR-4724-5p
- hsa-miR-4731-3p
- hsa-miR-4753-5p
- hsa-miR-4801
- hsa-miR-5011-5p
- hsa-miR-5585-3p
- hsa-miR-586
- hsa-miR-6083
- hsa-miR-634
- hsa-miR-675-3p
- hsa-miR-6840-3p
